# Myb DNA-bd

Organism: Homo sapiens
Source: Enrichr library Pfam InterPro Domains
Set type: genes whose proteins contain a domain or belong to a family
Resource: ftp://ftp.ebi.ac.uk/pub/databases/interpro/

Genes (35):
- TADA2B (transcriptional adaptor 2B)
- IPR014778
- BDP1 (BDP1 general transcription factor IIIB subunit)
- MIER3 (MIER family member 3)
- MTA3 (metastasis associated 1 family member 3)
- TRERF1 (transcriptional regulating factor 1)
- MTA1 (metastasis associated 1)
- MIDEAS (mitotic deacetylase associated SANT domain protein)
- RERE (arginine-glutamic acid dipeptide repeats)
- DNAJC2 (DnaJ heat shock protein family (Hsp40) member C2)
- MYSM1 (Myb like, SWIRM and MPN domains 1)
- DNAJC1 (DnaJ heat shock protein family (Hsp40) member C1)
- TERF2 (telomeric repeat binding factor 2)
- NCOR1 (nuclear receptor corepressor 1)
- SNAPC4 (small nuclear RNA activating complex polypeptide 4)
- MYBL2 (MYB proto-oncogene like 2)
- MIER1 (MIER1 transcriptional regulator)
- DMTF1 (cyclin D binding myb like transcription factor 1)
- MYBL1 (MYB proto-oncogene like 1)
- TTF1 (transcription termination factor 1)
- RCOR3 (REST corepressor 3)
- CRAMP1 (cramped chromatin regulator 1)
- SMARCC1 (SWI/SNF related BAF chromatin remodeling complex subunit C1)
- MTA2 (metastasis associated 1 family member 2)
- CDC5L (cell division cycle 5 like)
- MYB (MYB proto-oncogene, transcription factor)
- RCOR1 (REST corepressor 1)
- SMARCC2 (SWI/SNF related BAF chromatin remodeling complex subunit C2)
- MIER2 (MIER family member 2)
- MIS18BP1 (MIS18 binding protein 1)
- ZZZ3 (zinc finger ZZ-type containing 3)
- SMARCA5 (SNF2 related chromatin remodeling ATPase 5)
- SMARCA1 (SNF2 related chromatin remodeling ATPase 1)
- TERF1 (telomeric repeat binding factor 1)
- RCOR2 (REST corepressor 2)
